# PD181362

Organism: Homo sapiens
Source: Probes & Drugs

Targets (16):
- GABRA1 (gamma-aminobutyric acid type A receptor subunit alpha1): biochemical pActivity 5.32
- GABRA2 (gamma-aminobutyric acid type A receptor subunit alpha2): biochemical pActivity 5.32
- GABRA3 (gamma-aminobutyric acid type A receptor subunit alpha3): biochemical pActivity 5.32
- GABRA4 (gamma-aminobutyric acid type A receptor subunit alpha4): biochemical pActivity 5.32
- GABRA5 (gamma-aminobutyric acid type A receptor subunit alpha5): biochemical pActivity 5.32
- GABRA6 (gamma-aminobutyric acid type A receptor subunit alpha6): biochemical pActivity 5.32
- GABRB1 (gamma-aminobutyric acid type A receptor subunit beta1): biochemical pActivity 5.32
- GABRB2 (gamma-aminobutyric acid type A receptor subunit beta2): biochemical pActivity 5.32
- GABRB3 (gamma-aminobutyric acid type A receptor subunit beta3): biochemical pActivity 5.32
- GABRD (gamma-aminobutyric acid type A receptor subunit delta): biochemical pActivity 5.32
- GABRE (gamma-aminobutyric acid type A receptor subunit epsilon): biochemical pActivity 5.32
- GABRG1 (gamma-aminobutyric acid type A receptor subunit gamma1): biochemical pActivity 5.32
- GABRG2 (gamma-aminobutyric acid type A receptor subunit gamma2): biochemical pActivity 5.32
- GABRG3 (gamma-aminobutyric acid type A receptor subunit gamma3): biochemical pActivity 5.32
- GABRP (gamma-aminobutyric acid type A receptor subunit pi): biochemical pActivity 5.32
- GABRQ (gamma-aminobutyric acid type A receptor subunit theta): biochemical pActivity 5.32
